nitrate reductase activity
Pseudomonas aeruginosa PAO1, Gene Ontology annotations

Catalysis of the reaction: nitrite + acceptor = nitrate + reduced acceptor.

Identifier: GO:0008940
Parent terms: is a oxidoreductase activity, acting on other nitrogenous compounds as donors
Child terms with annotated genes: nitrate reductase (cytochrome) activity (2); nitrate reductase (quinone) activity (3)
Aspect: molecular function
Evidence codes: IBA biological aspect of ancestor; IEA electronic annotation

Genes annotated directly (4):
- napA (nitrate reductase catalytic subunit): enables, IEA; IBA
- narG (respiratory nitrate reductase subunit alpha): enables, IEA
- narH (respiratory nitrate reductase subunit beta): enables, IEA; IBA
- narI (respiratory nitrate reductase subunit gamma): enables, IEA; IBA

Further genes annotated to more specific terms (1):
- PA1779 (assimilatory nitrate reductase)
